PAS domain-containing serine/threonine-protein kinase (PASK)
Therapeutic Target Database, literature-reported target

Gene: PASK
Synonyms: hPASK; PASKIN; PAS-kinase; KIAA0135
EC number: EC 2.7.11.1
Function: Serine/threonine-protein kinase involved in energy homeostasis and protein translation. Phosphorylates EEF1A1, GYS1, PDX1 and RPS6. Probably plays a role under changing environmental conditions (oxygen, glucose, nutrition), rather than under standard conditions. Acts as a sensor involved in energy homeostasis: regulates glycogen synthase synthesis by mediating phosphorylation of GYS1, leading to GYS1 inactivation. May be involved in glucose-stimulated insulin production in pancreas and regulation of glucagon secretion by glucose in alpha cells; however such data require additional evidences. May play a role in regulation of protein translation by phosphorylating EEF1A1, leading to increase translation efficiency. May also participate to respiratory regulation.

Drugs by highest clinical status
Investigative: PP-242 (inhibitor)
